# E2F4 (E2F transcription factor 4) (part 2 of 4)

Organism: Homo sapiens
Source: TFLink, small- and large-scale evidence

Targets, continued:
EIF1, EIF1AD, EIF1AX, EIF1B, EIF2A, EIF2AK1, EIF2AK2, EIF2AK3, EIF2AK4, EIF2B1, EIF2B2, EIF2B3, EIF2B4, EIF2B5, EIF2D, EIF2S1, EIF2S2, EIF2S3, EIF3A, EIF3B, EIF3D, EIF3E, EIF3F, EIF3G, EIF3H,
EIF3J, EIF3K, EIF3L, EIF3M, EIF4A1, EIF4A2, EIF4A3, EIF4B, EIF4E, EIF4E2, EIF4E3, EIF4EBP1, EIF4EBP2, EIF4EBP3, EIF4ENIF1, EIF4G1, EIF4G2, EIF4G3, EIF4H, EIF5, EIF5A, EIF5A2, EIF5B, EIF6, EIPR1,
ELAC1, ELAC2, ELANE, ELAPOR1, ELAPOR2, ELAVL1, ELAVL2, ELAVL3, ELAVL4, ELF1, ELF2, ELF4, ELK1, ELK3, ELK4, ELL, ELL2, ELL3, ELMO2, ELMO3, ELMOD2, ELMOD3, ELOA, ELOB, ELOC,
ELOF1, ELOVL1, ELOVL2, ELOVL3, ELOVL5, ELOVL6, ELOVL7, ELP1, ELP2, ELP3, ELP4, ELP5, ELP6, EMC1, EMC10, EMC2, EMC3, EMC4, EMC6, EMC7, EMC8, EMC9, EMD, EME1, EME2,
EMG1, EMILIN1, EML1, EML2, EML3, EML4, EML5, EML6, EMP1, EMP2, EMP3, EMSY, EMX1, EN1, ENAH, ENC1, ENDOD1, ENDOG, ENDOV, ENG, ENGASE, ENHO, ENKD1, ENKUR, ENO1,
ENO2, ENO3, ENO4, ENOPH1, ENOSF1, ENOX1, ENOX2, ENPP1, ENPP3, ENPP4, ENPP5, ENPP7, ENSA, ENTPD2, ENTPD3, ENTPD4, ENTPD5, ENTPD6, ENTPD7, ENTR1, ENTREP2, ENTREP3, ENY2, EOGT, EOLA1,
EOLA2, EP300, EP400, EP400P1, EPAS1, EPB41, EPB41L1, EPB41L2, EPB41L4A, EPB41L4B, EPB41L5, EPC1, EPC2, EPCAM, EPCIP, EPG5, EPHA2, EPHA4, EPHA5, EPHB1, EPHB3, EPHB4, EPHB6, EPHX1, EPHX2,
EPHX4, EPM2A, EPM2AIP1, EPN1, EPN3, EPOP, EPOR, EPPIN, EPPK1, EPRS1, EPS15, EPS15L1, EPS8, EPS8L1, EPS8L2, ERAL1, ERAP1, ERBB2, ERBB3, ERBIN, ERC1, ERCC1, ERCC2, ERCC3, ERCC4,
ERCC5, ERCC6, ERCC6L, ERCC6L2, ERCC8, EREG, ERF, ERFE, ERFL, ERG28, ERGIC1, ERGIC2, ERGIC3, ERH, ERI1, ERI2, ERI3, ERICH1, ERICH5, ERICH6, ERLEC1, ERLIN1, ERLIN2, ERLN, ERMAP,
ERMARD, ERMP1, ERN1, ERN2, ERO1A, ERO1B, ERP29, ERP44, ERRFI1, ERV3-1, ERVK3-1, ERVMER34-1, ESAM, ESCO1, ESCO2, ESD, ESF1, ESPL1, ESPN, ESR1, ESR2, ESRP1, ESRP2, ESRRA, ESS2,
ESYT1, ESYT2, ESYT3, ETAA1, ETF1, ETFA, ETFB, ETFBKMT, ETFDH, ETFRF1, ETHE1, ETNK1, ETNK2, ETS1, ETS2, ETV1, ETV2, ETV3, ETV4, ETV5, ETV6, EVA1B, EVA1C, EVC2, EVI5,
EVI5L, EVL, EVX1, EWSR1, EXD1, EXD2, EXD3, EXO1, EXO5, EXOC1, EXOC2, EXOC3, EXOC3L1, EXOC3L2, EXOC3L4, EXOC4, EXOC5, EXOC6, EXOC7, EXOC8, EXOG, EXOSC1, EXOSC10, EXOSC2, EXOSC3,
EXOSC4, EXOSC5, EXOSC6, EXOSC7, EXOSC8, EXOSC9, EXPH5, EXT1, EXT2, EXTL2, EXTL3, EYA3, EYS, EZH1, EZH2, EZR, F11R, F12, F2, F2R, F2RL1, F2RL2, F2RL3, F3, F8,
FA2H, FAABTP, FAAH, FAAP100, FAAP20, FAAP24, FABP2, FABP3, FABP4, FABP5, FABP7, FADD, FADS1, FADS2, FADS3, FADS6, FAF1, FAF2, FAH, FAHD1, FAHD2A, FAHD2B, FAIM, FAM110A, FAM111A,
FAM111B, FAM114A1, FAM114A2, FAM117A, FAM117B, FAM120A, FAM120AOS, FAM120B, FAM120C, FAM124A, FAM124B, FAM131A, FAM131C, FAM133B, FAM135A, FAM13A, FAM13B, FAM149B1, FAM151B, FAM156A, FAM161A, FAM161B, FAM162A, FAM167A, FAM168A,
FAM168B, FAM169A, FAM171A1, FAM171A2, FAM174A, FAM174B, FAM174C, FAM177A1, FAM178B, FAM181B, FAM182B, FAM184A, FAM185A, FAM187A, FAM193A, FAM193B, FAM199X, FAM20B, FAM20C, FAM216A, FAM217A, FAM217B, FAM219A, FAM219B, FAM220A,
FAM221A, FAM221B, FAM222A, FAM222B, FAM227A, FAM227B, FAM228B, FAM229B, FAM234A, FAM241A, FAM241B, FAM24B, FAM32A, FAM3A, FAM3C, FAM3D, FAM43A, FAM43B, FAM47E, FAM50A, FAM50B, FAM53A, FAM53B, FAM53C, FAM76A,
FAM76B, FAM78A, FAM78B, FAM81A, FAM81B, FAM86B1, FAM86C1P, FAM89A, FAM89B, FAM8A1, FAM90A1, FAM91A1, FAN1, FANCA, FANCB, FANCC, FANCD2, FANCE, FANCF, FANCG, FANCI, FANCL, FANCM, FANK1, FAR1,
FAR2, FARP1, FARP2, FARS2, FARSA, FARSB, FAS, FASN, FASTK, FASTKD1, FASTKD2, FASTKD3, FASTKD4, FASTKD5, FAT1, FAT3, FAT4, FAU, FAXC, FAXDC2, FBF1, FBH1, FBL, FBLN1, FBN1,
FBN3, FBP1, FBRS, FBXL12, FBXL13, FBXL14, FBXL15, FBXL16, FBXL17, FBXL18, FBXL19, FBXL20, FBXL3, FBXL4, FBXL5, FBXL6, FBXL8, FBXL9P, FBXO11, FBXO15, FBXO16, FBXO17, FBXO21, FBXO22, FBXO24,
FBXO25, FBXO28, FBXO3, FBXO30, FBXO31, FBXO32, FBXO33, FBXO34, FBXO36, FBXO38, FBXO4, FBXO42, FBXO43, FBXO44, FBXO45, FBXO46, FBXO47, FBXO48, FBXO5, FBXO6, FBXO7, FBXO8, FBXO9, FBXW10B, FBXW11,
FBXW2, FBXW4, FBXW5, FBXW7, FBXW8, FBXW9, FCER2, FCF1, FCGR2B, FCGRT, FCHO1, FCHO2, FCHSD1, FCHSD2, FCRL1, FCRL2, FCRL6, FCRLB, FCSK, FDFT1, FDPS, FDX1, FDX2, FDXACB1, FDXR,
FECH, FEM1A, FEM1B, FEM1C, FEN1, FER, FERMT3, FERRY3, FES, FEZ1, FFAR1, FFAR4, FGD1, FGD4, FGD6, FGF1, FGF10, FGF11, FGF13, FGF18, FGF19, FGF2, FGF22, FGF23, FGF5,
FGF7, FGF8, FGF9, FGFBP3, FGFR1, FGFR1OP2, FGFR2, FGFR3, FGFR4, FGFRL1, FGGY, FGL2, FGR, FH, FHAD1, FHDC1, FHIP1A, FHIP1B, FHIP2A, FHIP2B, FHIT, FHL1, FHL2, FHL3, FHOD1,
FHOD3, FIBCD1, FIBIN, FIBP, FICD, FIG4, FIGN, FIGNL1, FILIP1L, FIMP1, FIP1L1, FIRRM, FIS1, FITM2, FIZ1, FJX1, FKBP10, FKBP14, FKBP15, FKBP1A, FKBP1B, FKBP2, FKBP3, FKBP4, FKBP5,
FKBP6, FKBP7, FKBP8, FKBP9, FKBPL, FKRP, FKTN, FLAD1, FLCN, FLI1, FLII, FLNA, FLNB, FLNC, FLOT1, FLOT2, FLT3LG, FLVCR1, FLVCR2, FLYWCH1, FLYWCH2, FMC1, FMN1, FMNL1, FMNL2,
FMNL3, FMO3, FMO4, FMO5, FMR1, FN1, FN3K, FN3KRP, FNBP1, FNBP1L, FNBP4, FNDC1, FNDC10, FNDC11, FNDC3A, FNDC3B, FNDC4, FNDC5, FNDC8, FNIP1, FNIP2, FNTA, FNTB, FOLH1, FOLR1,
FOLR3, FOS, FOSB, FOSL1, FOSL2, FOXA1, FOXA2, FOXA3, FOXC1, FOXC2, FOXD1, FOXD2, FOXD3, FOXD4, FOXE1, FOXF1, FOXG1, FOXH1, FOXI1, FOXJ1, FOXJ2, FOXJ3, FOXK1, FOXK2, FOXL1,
FOXL2, FOXL2NB, FOXM1, FOXN2, FOXN3, FOXN4, FOXO1, FOXO3, FOXO4, FOXO6, FOXP1, FOXP4, FOXQ1, FOXRED1, FOXRED2, FPGS, FPGT, FPR1, FRA10AC1, FRAT1, FRAT2, FREM2, FRG1, FRMD1, FRMD5,
FRMD6, FRMD8, FRMPD1, FRMPD2, FRS2, FRS3, FRY, FRYL, FSAF1, FSCN1, FSD1, FSD1L, FSIP1, FST, FSTL3, FSTL4, FTCD, FTCDNL1, FTH1, FTHL17, FTL, FTO, FTSJ1, FTSJ3, FUBP1,
FUBP3, FUCA1, FUCA2, FUNDC1, FUNDC2, FUOM, FURIN, FUS, FUT1, FUT4, FUT8, FUZ, FXN, FXR1, FXR2, FXYD5, FXYD6, FXYD7, FYCO1, FYN, FYRD1, FYTTD1, FZD1, FZD2, FZD3,
FZD4, FZD5, FZD6, FZD7, FZD8, FZD9, FZR1, G0S2, G2E3, G3BP1, G3BP2, G6PC2, G6PC3, G6PD, GAA, GAB1, GAB2, GABARAP, GABARAPL1, GABARAPL2, GABBR1, GABBR2, GABPA, GABPB1, GABPB2,
GABRA1, GABRA5, GABRE, GABRQ, GAD1, GAD2, GADD45A, GADD45B, GADD45G, GADD45GIP1, GAGE12F, GAGE12G, GAGE12I, GAGE2B, GAGE7, GAK, GAL, GAL3ST1, GAL3ST4, GALC, GALE, GALK1, GALK2, GALM, GALNS,
GALNT1, GALNT10, GALNT11, GALNT12, GALNT14, GALNT18, GALNT2, GALNT4, GALNT6, GALNT7, GALR2, GALT, GAMT, GAN, GANAB, GANC, GAP43, GAPDH, GAPDHS, GAPVD1, GAR1, GAREM1, GAREM2, GARIN5A, GARNL3,
GARRE1, GARS1, GART, GAS1, GAS2, GAS2L1, GAS2L3, GAS6, GATA1, GATA2, GATA3, GATA5, GATA6, GATAD1, GATAD2A, GATAD2B, GATB, GATC, GATD1, GATD3, GATM, GBA1, GBA2, GBE1, GBF1,
GBGT1, GBP3, GBP7, GBX1, GBX2, GCA, GCAT, GCC1, GCC2, GCDH, GCFC2, GCH1, GCHFR, GCK, GCKR, GCLC, GCLM, GCN1, GCNT1, GCSH, GDA, GDAP1, GDAP1L1, GDAP2, GDE1,
GDF1, GDF11, GDF15, GDF2, GDF3, GDF5, GDF7, GDF9, GDI1, GDI2, GDPD1, GDPD3, GDPD5, GDPGP1, GEM, GEMIN2, GEMIN4, GEMIN5, GEMIN6, GEMIN7, GEMIN8, GEN1, GET1, GET3, GET4,
GFER, GFI1, GFI1B, GFM1, GFM2, GFOD1, GFOD2, GFPT1, GFPT2, GFUS, GFY, GGA1, GGA2, GGACT, GGCT, GGCX, GGH, GGNBP2, GGPS1, GGT7, GGTLC2, GHDC, GHITM, GHR, GHRHR,
GHSR, GID4, GID8, GIGYF1, GIGYF2, GIMAP8, GIN1, GINM1, GINS1, GINS2, GINS3, GINS4, GIPC1, GIPC2, GIPC3, GIPR, GIT1, GIT2, GJA1, GJA3, GJA8, GJB2, GJB6, GJB7, GJC1,
GJC2, GJC3, GK, GK5, GKAP1, GKN2, GLA, GLB1, GLB1L, GLB1L3, GLCCI1, GLCE, GLDC, GLDN, GLE1, GLG1, GLI1, GLI2, GLI3, GLI4, GLIPR1L1, GLIPR1L2, GLIPR2, GLIS1, GLIS2,
GLIS3, GLMN, GLMP, GLO1, GLOD4, GLRA3, GLRX, GLRX2, GLRX3, GLRX5, GLS, GLS2, GLT8D1, GLT8D2, GLTP, GLTPD2, GLUD1, GLUL, GLYATL2, GLYCTK, GLYR1, GM2A, GMCL1, GMDS, GMEB1,
GMEB2, GMFB, GMFG, GMIP, GMNN, GMPPA, GMPPB, GMPR, GMPR2, GMPS, GNA11, GNA12, GNA13, GNA15, GNAI2, GNAI3, GNAL, GNAO1, GNAQ, GNAS, GNAT1, GNAT2, GNAZ, GNB1, GNB1L,
GNB2, GNB4, GNB5, GNE, GNG10, GNG12, GNG2, GNG3, GNG4, GNG5, GNG7, GNG8, GNGT1, GNL1, GNL2, GNL3, GNL3L, GNMT, GNPAT, GNPDA1, GNPDA2, GNPNAT1, GNPTAB, GNPTG, GNS,
GOLGA1, GOLGA2, GOLGA3, GOLGA4, GOLGA5, GOLGA7, GOLGA7B, GOLGA8A, GOLGA8B, GOLGB1, GOLIM4, GOLM1, GOLM2, GOLPH3, GOLPH3L, GOLT1A, GOLT1B, GON4L, GON7, GOPC, GORAB, GORASP1, GORASP2, GOSR1, GOSR2,
GOT1, GOT2, GP1BB, GP5, GP6, GPA33, GPAA1, GPALPP1, GPAM, GPANK1, GPAT3, GPAT4, GPATCH1, GPATCH11, GPATCH2, GPATCH2L, GPATCH3, GPATCH4, GPATCH8, GPBP1, GPBP1L1, GPC1, GPC2, GPC5, GPCPD1,
GPD1L, GPD2, GPER1, GPHA2, GPHN, GPHRA, GPHRB, GPI, GPIHBP1, GPKOW, GPLD1, GPN1, GPN2, GPN3, GPNMB, GPR107, GPR108, GPR137, GPR137C, GPR141, GPR146, GPR148, GPR149, GPR150, GPR153,
GPR155, GPR156, GPR157, GPR158, GPR160, GPR17, GPR176, GPR18, GPR180, GPR19, GPR20, GPR21, GPR22, GPR25, GPR3, GPR37, GPR37L1, GPR39, GPR55, GPR6, GPR63, GPR68, GPR75, GPR85, GPR87,
GPR88, GPRC5A, GPRC5B, GPRC5C, GPRIN1, GPS1, GPS2, GPSM1, GPSM2, GPSM3, GPT2, GPX1, GPX3, GPX4, GPX5, GRAMD1A, GRAMD1B, GRAMD1C, GRAMD2B, GRAP2, GRB10, GRB14, GRB2, GRB7, GREB1L,
GREM1, GREM2, GREP1, GRHL1, GRHL3, GRHPR, GRID1, GRID2, GRID2IP, GRIFIN, GRIK4, GRIN2A, GRIN2D, GRIN3A, GRIN3B, GRINA, GRIP1, GRIPAP1, GRK2, GRK3, GRK4, GRK5, GRK6, GRK7, GRM1,
GRM4, GRM8, GRN, GRP, GRPEL1, GRPEL2, GRPR, GRSF1, GRTP1, GRWD1, GSAP, GSDMA, GSDMD, GSDME, GSE1, GSG1L, GSK3A, GSK3B, GSKIP, GSPT1, GSPT2, GSR, GSS, GSTA4, GSTCD,
GSTK1, GSTM2, GSTM4, GSTO1, GSTO2, GSTP1, GSTZ1, GTF2A1, GTF2A2, GTF2B, GTF2E1, GTF2E2, GTF2F1, GTF2F2, GTF2H1, GTF2H2, GTF2H2C, GTF2H3, GTF2H4, GTF2H5, GTF2I, GTF2IRD1, GTF3A, GTF3C1, GTF3C2,
GTF3C3, GTF3C4, GTF3C5, GTF3C6, GTPBP1, GTPBP10, GTPBP2, GTPBP3, GTPBP4, GTPBP6, GTPBP8, GTSE1, GTSF1, GTSF1L, GUCD1, GUCY1A2, GUCY1B1, GUF1, GUK1, GULP1, GUSB, GVQW3, GXYLT1, GYG1, GYG2,
GYPC, GYS1, GZF1, H1-1, H1-10, H1-2, H1-3, H1-4, H1-5, H2AC11, H2AC12, H2AC14, H2AC18, H2AC20, H2AC21, H2AC25, H2AC4, H2AC6, H2AC7, H2AJ, H2AX, H2AZ1, H2AZ2, H2BC11, H2BC12,
H2BC13, H2BC14, H2BC15, H2BC17, H2BC21, H2BC26, H2BC3, H2BC4, H2BC5, H2BC9, H3-3A, H3-4, H3C1, H4C1, H6PD, HAAO, HABP4, HACD1, HACD2, HACD3, HACE1, HACL1, HACL2, HADH, HADHA,
HADHB, HAGH, HAGHL, HAMP, HAND2, HAP1, HAPLN1, HAPLN3, HAPSTR1, HARBI1, HARS2, HAS2, HAS3, HASPIN, HAT1, HAUS1, HAUS2, HAUS3, HAUS4, HAUS5, HAUS6, HAUS7, HAUS8, HAVCR2, HAX1,
HBA1, HBD, HBEGF, HBP1, HBQ1, HBS1L, HCCS, HCFC1, HCFC1R1, HCFC2, HCN2, HCN3, HCRT, HCRTR1, HCST, HDAC1, HDAC10, HDAC11, HDAC2, HDAC3, HDAC4, HDAC5, HDAC6, HDAC7, HDAC9,
HDDC2, HDDC3, HDGF, HDGFL2, HDGFL3, HDHD2, HDHD3, HDHD5, HDIP1, HDLBP, HEATR1, HEATR3, HEATR4, HEATR5A, HEATR5B, HEATR6, HEBP1, HEBP2, HECA, HECTD1, HECTD2, HECTD3, HECTD4, HECW2, HEG1,
HELB, HELLS, HELQ, HELZ, HEMGN, HEMK1, HEMK2, HENMT1, HEPACAM, HEPACAM2, HEPH, HERC1, HERC2, HERC3, HERC4, HERC5, HERPUD1, HERPUD2, HES1, HES2, HES4, HES6, HES7, HESX1, HEXA,
HEXB, HEXD, HEXIM1, HEXIM2, HEY1, HEY2, HFM1, HGF, HGFAC, HGH1, HGS, HGSNAT, HHAT, HHEX, HHLA1, HIBADH, HIBCH, HIC1, HID1, HIF1A, HIF1AN, HIGD1A, HIGD1C, HIGD2A, HIGD2B,
HIKESHI, HILPDA, HINFP, HINT1, HINT2, HINT3, HIP1, HIPK1, HIPK2, HIPK3, HIRA, HIRIP3, HIVEP1, HIVEP2, HIVEP3, HJURP, HJV, HK1, HK2, HK3, HLA-DMA, HLA-F, HLCS, HLF, HLTF,
HLX, HM13, HMBOX1, HMBS, HMCES, HMCN1, HMG20A, HMG20B, HMGA1, HMGA2, HMGB1, HMGB2, HMGB3, HMGCL, HMGCS1, HMGCS2, HMGN1, HMGN2, HMGN3, HMGN4, HMGN5, HMGXB3, HMGXB4, HMMR, HMOX1,
HMOX2, HMX2, HMX3, HNF4A, HNF4G, HNRNPA0, HNRNPA1, HNRNPA1L2, HNRNPA2B1, HNRNPA3, HNRNPAB, HNRNPC, HNRNPD, HNRNPDL, HNRNPF, HNRNPH1, HNRNPH2, HNRNPH3, HNRNPK, HNRNPL, HNRNPLL, HNRNPM, HNRNPR, HNRNPU, HNRNPUL1,
HNRNPUL2, HNRNPUL2-BSCL2, HOMER1, HOMER2, HOMER3, HOMEZ, HOOK1, HOOK2, HOOK3, HOXA1, HOXA10, HOXA4, HOXA5, HOXA6, HOXB1, HOXB2, HOXB3, HOXB4, HOXB5, HOXB6, HOXB9, HOXC10, HOXC13, HOXC4, HOXC5,
HOXC6, HOXC8, HOXC9, HOXD1, HOXD12, HOXD13, HOXD3, HOXD8, HP1BP3, HPCA, HPCAL1, HPCAL4, HPDL, HPF1, HPGD, HPN, HPRT1, HPS1, HPS3, HPS4, HPS5, HPS6, HPSE, HPX, HR,
HRAS, HRC, HRH3, HRK, HROB, HS1BP3, HS2ST1, HS3ST3A1, HS3ST3B1, HS3ST6, HS6ST1, HS6ST2, HSBP1, HSBP1L1, HSCB, HSD11B1, HSD11B1L, HSD17B1, HSD17B10, HSD17B11, HSD17B12, HSD17B14, HSD17B3, HSD17B4, HSD17B6,
HSD17B8, HSD3B7, HSDL1, HSDL2, HSF1, HSF2, HSF2BP, HSF4, HSP90AA1, HSP90AB1, HSP90B1, HSPA12A, HSPA13, HSPA14, HSPA1A, HSPA1B, HSPA1L, HSPA2, HSPA4, HSPA4L, HSPA5, HSPA6, HSPA8, HSPA9, HSPB1,
HSPB6, HSPB9, HSPBAP1, HSPBP1, HSPD1, HSPE1, HSPE1-MOB4, HSPG2, HSPH1, HTATIP2, HTATSF1, HTD2, HTN3, HTR3A, HTR5A, HTR7, HTRA1, HTRA2, HTT, HUNK, HUS1, HUWE1, HYAL1, HYAL2, HYAL3,
HYCC1, HYCC2, HYI, HYKK, HYLS1, HYOU1, HYPK, IAH1, IARS1, IARS2, IBA57, IBTK, ICA1, ICA1L, ICAM1, ICAM2, ICAM3, ICAM4, ICAM5, ICE1, ICE2, ICMT, ICOSLG, ID1, ID2,
ID3, ID4, IDE, IDH1, IDH2, IDH3A, IDH3B, IDH3G, IDI1, IDNK, IDS, IDUA, IER2, IER3, IER3IP1, IER5, IER5L, IFFO2, IFI27L1, IFI30, IFI35, IFI6, IFIH1, IFIT5, IFITM10,
IFITM3, IFITM5, IFNAR1, IFNAR2, IFNGR1, IFNGR2, IFNLR1, IFRD1, IFRD2, IFT122, IFT140, IFT172, IFT20, IFT22, IFT25, IFT27, IFT38, IFT46, IFT52, IFT54, IFT56, IFT57, IFT70A, IFT70B, IFT74,
IFT80, IFT81, IFT88, IGBP1, IGDCC4, IGF1R, IGF2BP1, IGF2BP2, IGF2BP3, IGF2R, IGFBP1, IGFBP6, IGFBPL1, IGFL4, IGFLR1, IGHE, IGHMBP2, IGIP, IGLV1-36, IGLV1-44, IGLV1-47, IGLV1-51, IGLV3-10, IGLV3-12, IGLV3-21,
IGLV4-69, IGLV6-57, IGLV9-49, IGSF11, IGSF3, IGSF6, IGSF8, IGSF9, IGSF9B, IK, IKBIP, IKBKB, IKBKE, IKBKG, IKZF1, IKZF2, IKZF3, IKZF4, IKZF5, IL10RA, IL10RB, IL12A, IL12B, IL12RB1, IL13RA1,
IL15, IL15RA, IL17B, IL17D, IL17RA, IL17RB, IL17RC, IL17RD, IL17RE, IL18R1, IL18RAP, IL1R1, IL1R2, IL1RAP, IL20RA, IL20RB, IL22, IL23A, IL27RA, IL2RA, IL2RB, IL36G, IL40, IL4I1, IL4R,
IL5, IL5RA, IL6, IL6R, IL6ST, ILDR2, ILF2, ILF3, ILK, ILKAP, ILRUN, IMMP1L, IMMP2L, IMMT, IMP3, IMP4, IMPA1, IMPA2, IMPACT, IMPDH1, IMPDH2, IMPG1, IMPG2, INAFM1, INAFM2,
INAVA, INCA1, INCENP, INF2, ING1, ING2, ING3, ING4, ING5, INHA, INHBE, INIP, INKA1, INKA2, INO80, INO80B, INO80B-WBP1, INO80C, INO80D, INO80E, INPP1, INPP4A, INPP5A, INPP5B, INPP5E,
INPP5F, INPP5K, INPPL1, INSIG1, INSIG2, INSM1, INSM2, INSR, INSRR, INTS1, INTS10, INTS11, INTS12, INTS13, INTS14, INTS15, INTS2, INTS3, INTS4, INTS5, INTS6, INTS6L, INTS7, INTS8, INTS9,
INTU, INVS, IP6K1, IP6K2, IPCEF1, IPMK, IPO11, IPO13, IPO4, IPO5, IPO7, IPO8, IPO9, IPPK, IQANK1, IQCB1, IQCC, IQCE, IQCF2, IQCH, IQCK, IQCN, IQGAP1, IQGAP2, IQGAP3,
IQSEC1, IQSEC2, IQUB, IRAK1, IRAK1BP1, IRAK2, IRAK3, IRAK4, IREB2, IRF1, IRF2, IRF2BP1, IRF2BP2, IRF2BPL, IRF3, IRF4, IRF5, IRF6, IRF7, IRF8, IRF9, IRGQ, IRS1, IRS2, IRX1,
IRX2, IRX3, IRX5, ISCA1, ISCA2, ISCU, ISG15, ISG20, ISG20L2, ISL1, ISL2, ISLR2, ISOC1, ISOC2, IST1, ISX, ISY1, ISYNA1, ITCH, ITFG1, ITFG2, ITGA1, ITGA11, ITGA2, ITGA3,
ITGA4, ITGA5, ITGA7, ITGA9, ITGAE, ITGAV, ITGB1, ITGB1BP1, ITGB1BP2, ITGB2, ITGB3, ITGB3BP, ITGB4, ITGB8, ITIH1, ITK, ITLN1, ITM2B, ITM2C, ITPA, ITPK1, ITPKA, ITPKB, ITPKC, ITPR1,
ITPR2, ITPR3, ITPRID2, ITPRIP, ITPRIPL1, ITPRIPL2, ITSN1, ITSN2, IVNS1ABP, IWS1, IZUMO1, IZUMO4, JADE1, JADE2, JADE3, JAG1, JAG2, JAGN1, JAK1, JAK2, JAKMIP1, JAKMIP3, JAM3, JARID2, JDP2,
JKAMP, JMJD1C, JMJD4, JMJD6, JMJD7, JMJD8, JMY, JOSD1, JOSD2, JPH1, JPH2, JPH4, JPT1, JPT2, JRK, JRKL, JSRP1, JTB, JUN, JUNB, JUND, JUP, KAAG1, KANK1, KANK2,
KANK3, KANSL1, KANSL1L, KANSL2, KANSL3, KANTR, KARS1, KASH5, KAT14, KAT2A, KAT2B, KAT5, KAT6A, KAT6B, KAT7, KAT8, KATNA1, KATNAL1, KATNAL2, KATNB1, KATNBL1, KATNIP, KAZALD1, KAZN, KBTBD11,
KBTBD2, KBTBD3, KBTBD4, KBTBD6, KBTBD7, KBTBD8, KCMF1, KCNA1, KCNA3, KCNA7, KCNAB1, KCNAB2, KCNB1, KCNC2, KCNC3, KCNC4, KCND2, KCND3, KCNE2, KCNE3, KCNG1, KCNG3, KCNH1, KCNH2, KCNH3,
KCNH4, KCNH6, KCNH8, KCNIP2, KCNIP3, KCNJ11, KCNJ15, KCNJ16, KCNJ2, KCNJ3, KCNJ4, KCNJ5, KCNJ6, KCNJ8, KCNK1, KCNK12, KCNK13, KCNK5, KCNK7, KCNMA1, KCNMB3, KCNMB4, KCNN1, KCNN2, KCNN3,
KCNN4, KCNQ1, KCNQ2, KCNQ4, KCNQ5, KCNS2, KCNS3, KCNT1, KCNV2, KCTD10, KCTD11, KCTD12, KCTD13, KCTD14, KCTD15, KCTD16, KCTD17, KCTD18, KCTD19, KCTD2, KCTD20, KCTD21, KCTD3, KCTD5, KCTD6,
KCTD7, KCTD8, KCTD9, KDELR1, KDELR2, KDELR3, KDF1, KDM1A, KDM1B, KDM2A, KDM2B, KDM3B, KDM4A, KDM4B, KDM4C, KDM4D, KDM5A, KDM5B, KDM5C, KDM6A, KDM6B, KDM7A, KDM8, KDSR, KEAP1,
KEL, KGD4, KHDC1, KHDC4, KHDRBS1, KHDRBS3, KHK, KHNYN, KHSRP, KIAA0040, KIAA0232, KIAA0319, KIAA0319L, KIAA0408, KIAA0513, KIAA0586, KIAA0753, KIAA0825, KIAA1143, KIAA1191, KIAA1328, KIAA1549, KIAA1549L, KIAA1586, KIAA1671,
KIAA1958, KIAA2013, KICS2, KIDINS220, KIF11, KIF12, KIF13A, KIF13B, KIF14, KIF15, KIF16B, KIF17, KIF18A, KIF18B, KIF19, KIF1B, KIF1C, KIF20A, KIF20B, KIF21A, KIF21B, KIF22, KIF23, KIF26B, KIF27,
KIF2A, KIF2C, KIF3A, KIF3B, KIF3C, KIF4A, KIF4B, KIF5A, KIF5B, KIF5C, KIF6, KIF7, KIF9, KIFAP3, KIFBP, KIFC1, KIFC2, KIFC3, KIN, KIR2DL1, KIR2DL3, KIR3DL1, KIR3DL2, KIR3DL3, KIRREL1,
KISS1R, KIT, KITLG, KIZ, KLC1, KLC2, KLC3, KLC4, KLF1, KLF10, KLF11, KLF13, KLF14, KLF15, KLF16, KLF2, KLF3, KLF4, KLF5, KLF6, KLF7, KLF9, KLHDC1, KLHDC10, KLHDC2,
KLHDC3, KLHDC4, KLHDC7B, KLHDC8B, KLHDC9, KLHL11, KLHL12, KLHL13, KLHL17, KLHL18, KLHL2, KLHL20, KLHL21, KLHL22, KLHL23, KLHL24, KLHL25, KLHL26, KLHL27, KLHL28, KLHL29, KLHL31, KLHL32, KLHL36, KLHL42,
KLHL5, KLHL7, KLHL8, KLHL9, KLK1, KLK2, KLK3, KLK8, KLLN, KLRB1, KLRG1, KLRG2, KMT2A, KMT2B, KMT2C, KMT2D, KMT2E, KMT5A, KMT5B, KMT5C, KNL1, KNOP1, KNSTRN, KNTC1, KPNA1,
KPNA2, KPNA3, KPNA4, KPNA5, KPNA6, KPNB1, KPTN, KRABD2, KRABD3, KRABD4, KRABD5, KRAS, KRCC1, KREMEN1, KREMEN2, KRI1, KRIT1, KRR1, KRT13, KRT18, KRT19, KRT20, KRT222, KRT3, KRT7,
KRT8, KRT80, KRTAP1-1, KRTAP10-6, KRTAP12-3, KRTAP13-2, KRTAP2-3, KRTAP2-4, KRTAP20-1, KRTAP3-1, KRTAP4-5, KRTAP5-11, KRTAP5-5, KRTAP9-2, KRTCAP2, KRTDAP, KSR1, KSR2, KTI12, KTN1, KXD1, KYAT1, KYAT3, L1CAM, L1TD1,
L2HGDH, L3HYPDH, L3MBTL1, L3MBTL2, L3MBTL3, LACC1, LACTB, LACTB2, LAG3, LAGE3, LAMA1, LAMA2, LAMA3, LAMA5, LAMB1, LAMB2, LAMB3, LAMC1, LAMC2, LAMC3, LAMP1, LAMP3, LAMTOR1, LAMTOR2, LAMTOR3,
LAMTOR4, LAMTOR5, LANCL1, LANCL2, LANCL3, LAP3, LAPTM4A, LAPTM4B, LARGE1, LARP1, LARP1B, LARP4, LARP4B, LARP6, LARP7, LARS1, LARS2, LAS1L, LASP1, LASP1NB, LATS1, LATS2, LBH, LBHD1, LBR,
LBX2, LCA5, LCA5L, LCE3A, LCLAT1, LCMT1, LCMT2, LCN12, LCN8, LCNL1, LCOR, LCORL, LCP1, LCTL, LDAF1, LDAH, LDB1, LDHA, LDHB, LDLR, LDLRAD3, LDLRAD4, LDLRAP1, LEF1, LEMD2,
LEMD3, LENEP, LENG1, LENG8, LEO1, LEPR, LEPROT, LEPROTL1, LETM1, LETM2, LETMD1, LFNG, LGALS1, LGALS14, LGALS3, LGALSL, LGMN, LGR4, LHB, LHFPL2, LHFPL5, LHPP, LHX2, LHX3, LHX4,
LHX6, LIAS, LIAT1, LIG1, LIG3, LIG4, LIM2, LIMA1, LIMD1, LIMD2, LIME1, LIMK1, LIMK2, LIMS1, LIMS2, LIN28A, LIN28B, LIN37, LIN52, LIN54, LIN7B, LIN7C, LIN9, LINC02693, LINC02897,
LINC03040, LINC03124, LINGO1, LINS1, LIPA, LIPG, LIPT1, LIPT2, LITAF, LIX1, LIX1L, LKAAEAR1, LLGL1, LLGL2, LLPH, LMAN1, LMAN2, LMAN2L, LMBR1, LMBR1L, LMBRD1, LMBRD2, LMCD1, LMF1, LMF2,
LMLN, LMNA, LMNB1, LMNB2, LMNTD2, LMO2, LMO3, LMO4, LMOD1, LMTK2, LMTK3, LMX1B, LNP1, LNPEP, LNPK, LNX2, LOC102724560, LOC102724594, LOC112694756, LOC402624, LOC441493, LOC645967, LOC730098, LONP1, LONP2,
LONRF1, LONRF3, LOXHD1, LOXL3, LPAR1, LPAR2, LPAR4, LPCAT1, LPCAT2, LPCAT3, LPCAT4, LPGAT1, LPIN1, LPIN2, LPIN3, LPP, LPXN, LRAT, LRATD1, LRATD2, LRBA, LRCH1, LRCH3, LRCH4, LRFN2,
LRFN4, LRG1, LRGUK, LRIF1, LRIG1, LRIG2, LRIG3, LRMDA, LRP1, LRP10, LRP11, LRP12, LRP2, LRP2BP, LRP3, LRP4, LRP5, LRP5L, LRP6, LRP8, LRPAP1, LRPPRC, LRR1, LRRC1, LRRC10B,
LRRC14, LRRC15, LRRC20, LRRC23, LRRC24, LRRC27, LRRC28, LRRC3, LRRC32, LRRC34, LRRC36, LRRC37A3, LRRC37B, LRRC39, LRRC4, LRRC40, LRRC41, LRRC42, LRRC45, LRRC46, LRRC47, LRRC49, LRRC56, LRRC57, LRRC58,
LRRC59, LRRC63, LRRC71, LRRC74B, LRRC75A, LRRC75B, LRRC8A, LRRC8B, LRRC8C, LRRC8D, LRRC8E, LRRCC1, LRRFIP1, LRRFIP2, LRRIQ1, LRRIQ3, LRRK1, LRRK2, LRRN2, LRRTM1, LRSAM1, LRTOMT, LRWD1, LSG1, LSM1,
LSM10, LSM11, LSM12, LSM14A, LSM14B, LSM2, LSM3, LSM4, LSM5, LSM6, LSM7, LSM8, LSR, LSS, LTA, LTAP1, LTB4R, LTB4R2, LTBP1, LTBP2, LTBP3, LTBP4, LTBR, LTC4S, LTN1,
LTO1, LTV1, LUC7L, LUC7L2, LUC7L3, LURAP1, LUZP1, LUZP2, LVRN, LY6E, LY75, LY86, LYAR, LYG2, LYL1, LYN, LYNX1, LYPD1, LYPD3, LYPD5, LYPD6, LYPD6B, LYPLA1, LYPLA2, LYPLAL1,
LYRM1, LYRM2, LYRM4, LYRM7, LYRM9, LYSET, LYSMD1, LYSMD2, LYSMD3, LYSMD4, LYST, LYVE1, LYZL6, LZIC, LZTFL1, LZTR1, LZTS1, LZTS3, M6PR, MAB21L1, MAB21L3, MACC1, MACF1, MACIR, MACO1,
MACROD1, MACROD2, MACROH2A1, MAD1L1, MAD2L1, MAD2L1BP, MAD2L2, MADCAM1, MADD, MAEA, MAEL, MAF1, MAFA, MAFB, MAFF, MAFG, MAFK, MAG, MAGEA1, MAGEA12, MAGEB2, MAGEB6, MAGEC3, MAGED2, MAGEF1,
MAGI1, MAGI3, MAGIX, MAGOH, MAGOHB, MAGT1, MAJIN, MAK, MAK16, MAL, MALSU1, MALT1, MAMDC2, MAMDC4, MAML1, MAML2, MAML3, MAMLD1, MAMSTR, MAN1A1, MAN1A2, MAN1B1, MAN1C1, MAN2A1, MAN2A2,
MAN2B1, MAN2B2, MAN2C1, MANBA, MANBAL, MANEA, MANEAL, MANF, MANSC1, MAOA, MAOB, MAP1A, MAP1B, MAP1LC3A, MAP1LC3B, MAP1S, MAP2, MAP2K1, MAP2K2, MAP2K3, MAP2K4, MAP2K5, MAP2K6, MAP2K7, MAP3K1,
MAP3K10, MAP3K11, MAP3K12, MAP3K13, MAP3K14, MAP3K2, MAP3K20, MAP3K21, MAP3K3, MAP3K4, MAP3K5, MAP3K6, MAP3K7, MAP3K8, MAP3K9, MAP4, MAP4K1, MAP4K2, MAP4K3, MAP4K4, MAP4K5, MAP6, MAP7D1, MAPDA, MAPK1,
MAPK10, MAPK11, MAPK12, MAPK13, MAPK14, MAPK1IP1L, MAPK3, MAPK4, MAPK6, MAPK7, MAPK8, MAPK8IP1, MAPK8IP2, MAPK8IP3, MAPK9, MAPKAP1, MAPKAPK2, MAPKAPK3, MAPKAPK5, MAPKBP1, MAPRE1, MAPRE2, MAPRE3, MAPT, MARCHF2,
MARCHF3, MARCHF4, MARCHF5, MARCHF6, MARCHF7, MARCHF8, MARCHF9, MARCKS, MARCKSL1, MARCOL, MARF1, MARK2, MARK3, MARK4, MARS1, MARS2, MARVELD1, MARVELD2, MAS1, MASP2, MAST1, MAST2, MAST3, MAST4, MASTL,
MAT2A, MAT2B, MATCAP1, MATCAP2, MATN1, MATN3, MATR3, MAU2, MAVS, MAX, MAZ, MBD1, MBD2, MBD3, MBD3L1, MBD4, MBD5, MBD6, MBIP, MBLAC1, MBLAC2, MBNL1, MBNL2, MBNL3, MBOAT1,
MBOAT2, MBOAT7, MBP, MBTD1, MBTPS1, MBTPS2, MC1R, MC5R, MCAM, MCAT, MCCC1, MCCC2, MCEE, MCF2L2, MCFD2, MCHR2, MCIDAS, MCL1, MCM10, MCM2, MCM3, MCM3AP, MCM4, MCM5, MCM6,
MCM7, MCM8, MCM9, MCMBP, MCOLN1, MCOLN3, MCPH1, MCRIP1, MCRIP2, MCRS1, MCTP1, MCTP2, MCU, MCUB, MCUR1, MDC1, MDFI, MDFIC, MDGA1, MDGA2, MDH1, MDH1B, MDH2, MDK, MDM2,
MDM4, MDN1, MDP1, ME1, ME2, MEA1, MEAF6, MEAK7, MECOM, MECP2, MECR, MED1, MED10, MED11, MED12, MED12L, MED13, MED13L, MED14, MED15, MED16, MED17, MED18, MED19, MED20,
MED21, MED22, MED23, MED24, MED25, MED26, MED27, MED28, MED29, MED30, MED31, MED4, MED6, MED7, MED8, MED9, MEF2A, MEF2B, MEF2C, MEF2D, MEGF6, MEGF8, MEGF9, MEI1, MEIG1,
MEIOB, MEIOC, MEIS1, MEIS2, MELK, MELTF, MEMO1, MEN1, MEOX2, MEPCE, MESD, MESP1, MESP2, MEST, MET, METAP1, METAP1D, METAP2, METRN, METTL1, METTL13, METTL14, METTL15, METTL16, METTL17,
METTL18, METTL21A, METTL22, METTL23, METTL25, METTL25B, METTL26, METTL27, METTL2A, METTL2B, METTL3, METTL4, METTL5, METTL8, METTL9, MEX3A, MEX3B, MEX3C, MEX3D, MFAP1, MFAP3, MFAP3L, MFF, MFGE8, MFHAS1,
MFN1, MFN2, MFRP, MFSD1, MFSD11, MFSD12, MFSD2A, MFSD2B, MFSD6, MFSD8, MGA, MGAT1, MGAT2, MGAT3, MGAT4A, MGAT4B, MGAT5, MGAT5B, MGLL, MGME1, MGMT, MGRN1, MGST2, MGST3, MIA3,
MIB1, MIB2, MICAL1, MICAL2, MICAL3, MICALL1, MICALL2, MICB, MICOS10, MICOS10-NBL1, MICOS13, MICU1, MICU2, MICU3, MID1, MID1IP1, MIDEAS, MIDN, MIEF1, MIEF2, MIEN1, MIER1, MIER2, MIER3, MIF,
MIF4GD, MIGA1, MIGA2, MIIP, MIMS1, MIMS2, MINDY1, MINDY2, MINDY3, MINDY4, MINK1, MINPP1, MIOS, MIP, MIPEP, MIPOL1, MIR1915HG, MIR9-1HG, MIS12, MIS18A, MIS18BP1, MISFA, MISO1, MISP3, MITD1,
MITF, MIX23, MIXL1, MKI67, MKKS, MKLN1, MKNK1, MKNK2, MKRN1, MKRN2, MKRN3, MKS1, MLEC, MLF1, MLF2, MLH1, MLH3, MLKL, MLLT1, MLLT10, MLLT11, MLLT3, MLLT6, MLPH, MLST8,
MLX, MLXIP, MLXIPL, MLYCD, MMAB, MMACHC, MMADHC, MMD, MMGT1, MMP11, MMP15, MMP16, MMP17, MMP20, MMP24, MMP24OS, MMRN2, MMS19, MMS22L, MMUT, MNAT1, MND1, MNMIP1, MNS1, MNT,
MNX1, MOAP1, MOB1A, MOB1B, MOB3A, MOB3B, MOB3C, MOB4, MOCOS, MOCS1, MOCS2, MOCS3, MOGS, MOK, MON1A, MON1B, MON2, MORC1, MORC2, MORC3, MORC4, MORF4L1, MORF4L2, MORN1, MORN2,
MORN3, MORN4, MORN5, MOSMO, MOSPD2, MOSPD3, MOV10, MOV10L1, MOXD1, MPC1, MPC2, MPDU1, MPDZ, MPG, MPHOSPH10, MPHOSPH6, MPHOSPH8, MPHOSPH9, MPI, MPIG6B, MPLKIP, MPND, MPO, MPP1, MPP2,
MPP3, MPP4, MPP7, MPPE1, MPRIP, MPST, MPV17L2, MPZL2, MR1, MRAP2, MRAS, MRE11, MRFAP1, MRFAP1L1, MRGBP, MRGPRX4, MRI1, MRM1, MRM2, MRM3, MRNIP, MROH1, MROH5, MROH6, MROH7,
MROH8, MRPL1, MRPL10, MRPL11, MRPL12, MRPL13, MRPL14, MRPL15, MRPL16, MRPL17, MRPL18, MRPL19, MRPL2, MRPL20, MRPL21, MRPL22, MRPL23, MRPL24, MRPL27, MRPL28, MRPL3, MRPL30, MRPL32, MRPL33, MRPL34,
MRPL35, MRPL36, MRPL37, MRPL38, MRPL39, MRPL4, MRPL40, MRPL41, MRPL42, MRPL43, MRPL44, MRPL45, MRPL46, MRPL47, MRPL48, MRPL49, MRPL50, MRPL51, MRPL52, MRPL53, MRPL54, MRPL55, MRPL57, MRPL58, MRPL9,
MRPS10, MRPS11, MRPS12, MRPS14, MRPS15, MRPS16, MRPS17, MRPS18A, MRPS18B, MRPS18C, MRPS2, MRPS21, MRPS22, MRPS23, MRPS24, MRPS25, MRPS26, MRPS27, MRPS28, MRPS30, MRPS31, MRPS33, MRPS34, MRPS35, MRPS5,
MRPS6, MRPS7, MRPS9, MRRF, MRS2, MRTFA, MRTFB, MRTO4, MS4A14, MS4A5, MS4A7, MSANTD3, MSANTD4, MSH2, MSH3, MSH4, MSH5, MSH6, MSI2, MSL1, MSL2, MSL3, MSMO1, MSMP, MSN,
MSRA, MSRB1, MSRB2, MSRB3, MST1, MST1R, MSTO1, MSX1, MSX2, MT1A, MT1F, MT1G, MT1X, MT2A, MT3, MTA1, MTA2, MTA3, MTAP, MTBP, MTCH1, MTCH2, MTCL1, MTCL2, MTCL3
